Organism: Homo sapiens
Source: Harmonizome dataset Rummagene Transcription Factor Associations 2026
Set type: transcription factor
Association: gene-transcription factor associations from automated text-mining of biomedical literature
Measurement: association by text-mining

Genes (654):
ZNF175, PHKA1, STX1A, FAM50A, TLK1, TRABD, DNAH11, NIBAN2, ERGIC1, ANKRD1, CNOT12, FAM20C, TRIP6, G0S2, ALKBH5, STIL, ASAP2, NAA25, MBNL1, HDHD3, DOCK2, ELFN2, CAP2, SAMD4A, SIRT7,
HEBP2, SERPINE1, EEF1A2, SPEG, SMG1, DSEL, HYCC2, WEE1, COLEC10, CUL4B, ADNP, MAFK, FOSL1, BEND6, RFK, FADS3, GADD45B, RTL6, CFLAR, SLC25A37, ATP5MC1, CDA, SLC35F2, HSF2BP, TPBG,
THAP4, TBC1D23, ENPP2, MYLK, NETO2, SLIT2, NUAK2, NMT2, AGRN, SDK1, AGTPBP1, RUNX2, SHISAL1, OSMR, CLTB, CACNB3, NOTCH2, CORO1C, QTGAL, WASL, NCAPD2, ELL2, EYA4, ENC1, FERMT2,
ACVR1, DNER, LYPD1, NAV2, ZNF207, CCDC80, VASP, ARHGEF12, FOSL2, WNT5A, MICALL1, PDGFA, ILF3, HOOK2, DAPK3, SMURF1, HES6, KLHL4, PTPRR, RAB3B, SMURF2, RC3H2, PPP1R1C, TNFRSF21, GLRB,
COL7A1, COL18A1, NXPH4, CDK15, DAP, TNFAIP2, PARP2, DST, LMBR1, LNPK, COL13A1, GLI2, EPHB2, HDHD5, TBX3, COBLL1, ESYT1, NACC1, SPTLC3, SEC16A, IRS1, GPRC5A, KRT80, AHR, SPOCD1,
GADD45A, UBE2QL1, POMZP3, NOL4L, ETS2, BCAR3, PRDM8, TRAK1, HSPA4L, CUL1, SURF4, CDC14B, ABLIM3, ZMIZ1, RORB, PER2, CDK12, RANGAP1, KDELR2, LRRFIP1, EIF5, SLC4A7, UNKL, IFFO2, RETREG3,
DGKZ, REPIN1, TSPAN12, FSTL3, PTPN11, ZDHHC2, TAF10, NCOA7, RNF121, KCNK6, B4GALT1, SCARA3, MCUB, RRAS2, PCNX1, PIK3C3, ZNF426, BAG2, TMEM185B, ZSWIM6, TMEM127, SRF, CMPK1, SLC4A2, PNPLA6,
ODF2, ZYX, FAM120A, GATA6, GEM, JUN, FBN1, SMAD3, RBPMS, KLC1, PKP4, HRH1, NUAK1, TEX2, PTPRB, DLGAP4, OLFML2A, DARS1, ADI1, CREB5, CSF1, RBBP8, EEIG1, RHOBTB1, NTN4,
EDN1, FGF13, MAFF, NRG1, TYK2, CANT1, AMPD2, RCE1, FOXN2, STAU2, SPHK1, FOXA1, FLII, IDS, GNA12, UNC119B, YTHDF1, SEMA3D, PHC3, RREB1, SLC27A4, IRAK1, HBEGF, FAM24B, HOXC8,
CITED2, TRIM56, NR3C1, HDX, GCNT2, INPP5A, SH3GL1, DENND2A, ZNF384, KIF21A, FNDC3B, DYNLL2, ID1, PLAUR, POGK, UBE2Z, HK1, VAMP4, NPLOC4, ADCK2, CAMK2G, PALLD, PTMS, SLMAP, SH3BP4,
ASAP1, PDZD8, MDFIC, ZMIZ2, PLEK2, KLF7, TRIML2, NR1D2, ANKRD52, ARHGEF17, MAFG, MMP1, TBC1D2, PILRB, IGFN1, TIMP2, SLC9D1, ROS1, MICAL2, F2R, TNFRSF11B, NRIP3, RAB31, EN2, FIGN,
RGS17, SLC2A1, PDCD1LG2, BEST3, RNF10, TENT4A, CTNNBL1, NUP205, HNMT, PABPN1, TMEM40, ZNF827, TMEM200A, ESS2, PPP2R2D, PTMA, SEH1L, CLDN12, IL1R1, TRAM2, PAPSS2, THOC1, PRKAG2, PSD3, FHL2,
SLC38A6, TFPI, UTRN, FBXO32, RNF213, POT1, NPPB, IL6, PID1, SCN9A, SH3GLB2, GIGYF2, PTPRU, KDSR, PRKCA, NECTIN3, PLK2, RASAL2, ARSJ, SGSM2, URGCP, PPP3CA, PPP6R2, FGF2, CSNK1D,
SMAP1, PLAU, TMEM156, ATF5, TRMT2B, RAB5IF, CBX8, ERLIN2, ABHD11, HPCAL1, RNF220, VAV2, FSD1L, ZIC2, SDC1, F3, AKT1, STK39, ABCG2, UBE2R2, BCAS1, RAC2, SMYD3, FERMT3, VCL,
LETM2, ZDHHC9, RPS6KA4, DPF3, VPS4A, CPA4, TMEM168, MYPN, PKP3, ST6GALNAC4, EXT1, XIAP, NET1, FAM3A, ABI2, ING2, OCLN, SSH2, BTBD10, DGLUCY, MYH9, ING3, CCDC150, SEMA3A, HEG1,
ABCC3, NEK6, CREB3L1, ENOSF1, IFFO1, VAV3, ELOVL5, ENTPD4, MAP3K9, CNOT4, CLOCK, MARK3, MAMLD1, PORCN, LAMB3, ARRDC1, ACO1, DPYD, TRAPPC10, DIAPH3, SLC7A1, NHS, ME2, ARHGAP10, ASPH,
GPC1, EVC, PIP5K1C, CHPF2, PPP1R13L, NINJ1, UBE2H, SAMD10, MDM2, GABRE, KRT34, VIPR1, CD163L1, NPC1, STC2, BIRC3, TBC1D2B, ZNF629, PGPEP1, PGRMC2, FZR1, SPATA4, GPR176, ZNF274, BOK,
PMAIP1, ANAPC1, FURIN, UBN1, RAB22A, YY1, DNMBP, NCEH1, LAT, LIMS1, F2RL2, SEMA3C, TOMM34, FOXO3, GLIPR1, ODC1, TGFBR2, AOPEP, UPF1, EPHX1, SOCS3, AGPS, EPAS1, NACC2, FOXP1,
GAS2L1, DGKD, SH2D5, CLIP1, TRERF1, FLNC, IL11, RNF11, STK40, TEAD4, RBMS1, TCAF1, ZNF3, DYNC1I2, B3GNT5, IL13RA1, SMCHD1, SLC29A1, PIK3C2B, PDGFC, SLC8A1, MYL12A, ASB1, ARF6, SLC6A6,
LPGAT1, STK35, TJP2, ALS2, TACC2, TGFBI, ZNF462, COL12A1, ANKRD13A, C6orf141, SHB, HDAC7, USP14, SLFN12, MAGEA10, CDH2, NF2, LRFN4, USP32, RAB23, STAT6, USP12, TJP1, YAP1, TOX2,
MID1, TPST2, ITGA5, UBQLN2, TCEAL1, MAPK8, SLC39A4, RAP2C, SMARCD3, BCR, PCGF5, TUBA4A, YWHAH, PHLDB1, CCN1, L1CAM, MIB1, IRF2BP2, EMD, AAK1, TSPAN5, STIM1, UBR5, ARMC8, CDKN2C,
ARHGEF18, NXT2, SEC23A, ARL4C, EFNB2, CAV2, MRPL4, UCK2, PPP1R14A, MIGA1, FAM171A1, CYLD, CYP2S1, CAB39, VRK2, CBL, SEC24D, UBE2J2, SLC35D1, RPTOR, KIAA1549, ROCK1, THAP12, KIF3B, NFE2L1,
CCDC57, BCOR, CCBE1, KLF3, DOP1B, SOX9, PLXNB2, BMP1, MLPH, ALPK2, SNAP25, HTATIP2, NRXN3, ESYT2, HTATSF1, CACNG4, ADAM12, CKAP4, IRGQ, EZR, CLCF1, RALY, SNAPC1, EHD1, SYNJ2,
UBAP2, PTHLH, ADAMTS6, GLIS3, CUEDC1, INTS7, ATXN1, CTDSP1, TSC22D2, GALNT2, ANXA10, RBM14, ACSL4, PLOD2, THRB, NAV1, RAB27B, SPOCK1, DGCR2, ATP1B1, FAM107B, LPAR1, JAK1, OPN3, IKBKG,
PDPK1, LSM14B, RAD54L2, FLNA, DIO2, CCDC186, DUSP1, NECTIN2, STAM2, EVI2A, RB1, VEGFC, ARHGEF10, HGS, CLDN14, RIPK2, MYEOV, TRIM25, RRM2, SLAIN2, MAP3K4, C1orf198, LNX1, APPBP2, STARD13,
PHOSPHO2, AMOTL2, DDX42, RAPGEF1, RAB3GAP1, APOBEC3B, FOXN3, TCF3, CREBBP, BAIAP2L1, CAMK1, AMIGO2, GCH1, SOX12, LMNB2, STEAP3, CACNA1E, CCDC88A, SPINT2, ABHD3, ORC2, EVI2B, MGAT5B, BRWD3, LARP6,
FAM167A, NEXN, F2RL1, AGPAT4

Set: PMC9314667-Table_1.xlsx-Regulons-FOSL2_FOSL2
Study: PMC9314667
